Organism: Xenopus laevis
Source: Alliance of Genome Resources disease annotations
Evidence codes: IEA electronic annotation

Associated genes (2):
- cln6.L (CLN6, transmembrane ER protein L homeolog): implicated via orthology, IEA based on CLN6 (Hsa)
- cln6.S (CLN6, transmembrane ER protein S homeolog): implicated via orthology, IEA based on CLN6 (Hsa)

Disease: neuronal ceroid lipofuscinosis 6B
A neuronal ceroid lipofuscinosis that is characterized by adult-onset of progressive myoclonus epilepsy, ataxia, loss of motor function, dysarthria, progressive dementia, and progressive cerebral and cerebellar atrophy on brain imaging and has material basis in homozygous or compound heterozygous mutation in the CLN6 gene on chromosome 15q23.
Identifier: DOID:0110730
Synonyms: CEROID LIPOFUSCINOSIS, NEURONAL, 6B (KUFS TYPE); CLN4A; CLN6B; neuronal ceroid lipofuscinosis 4A; neuronal ceroid lipofuscinosis 4A (Kufs type), autosomal recessive; neuronal ceroid lipofuscinosis 4A, autosomal recessive
Parent terms: is a autosomal recessive disease; is a neuronal ceroid lipofuscinosis
